Organism: Homo sapiens
Source: Harmonizome dataset GAD Gene-Disease Associations
Set type: disease
Association: gene-disease associations curated from genetic association studies
Measurement: genetic association by data aggregation from genome-wide association and other genetic association studies

Genes (79):
APEX1 BARD1 BRCA1 CCND1 CCR2 CCR5 CD28 CD83 CDH1 CDKN1A CTLA4 CYP1A1 CYP2A6 CYP2D6 CYP2E1 EPHX1 FAS FASLG FHIT GGH GSTM1 GSTP1 GSTT1 HLA-A HLA-B
HLA-C HLA-DPB1 HLA-DQA1 HLA-DQB1 HLA-DRB1 HP ICOS IFNA17 IFNG IL10 IL12A IL12B IL18 IL1B IL1RN IL6 IRF1 KIR2DL1 KIR2DL2 KIR2DL3 KIR2DL4 KIR2DS4 KIR3DL1 KIR3DL2 KIR3DL3
LTA MBL2 MICA MICB MMP1 MMP7 MMP9 MPO MTHFR MTR MTRR NAT2 NQO1 OGG1 PDCD1 SIPA1 SLC11A1 SMAD7 SOD2 TAP1 TAP2 TCEAL1 TGFB1 TLR2 TLR4
TNF TP53 TP73 XRCC1

Gene list: cervical cancer
A female reproductive organ cancer that is located_in the cervix. (Human Disease Ontology, DOID_4362)
